GOBP_CELLULAR_HOMEOSTASIS
Homo sapiens, MSigDB 2026.2.Hs, GO biological process

cellular homeostasis

Exact source: GO:0019725

Members (709):
ABCA12 ABCA2 ABCB6 ABCB7 ABCB8 ABCC6 ABCC8 ACACB ACO1 ACVR1 ACVR2B ADCY10 ADCY5 ADCY8 ADNP ADORA1 ADRA2A AFG3L2 AGER AIM2 ALAS2 ALDOA AMBRA1 ANK2 ANKRD9
ANO6 ANXA6 APP AQP1 AQP11 AQP12A AQP12B AQP4 ARF1 ARRB1 ASPH ATF2 ATOX1 ATP12A ATP13A1 ATP13A2 ATP13A3 ATP13A4 ATP13A5 ATP1A1 ATP1A2 ATP1A3 ATP1A4 ATP1B1 ATP1B2
ATP1B3 ATP2A1 ATP2A2 ATP2A3 ATP2B1 ATP2B2 ATP2B3 ATP2B4 ATP2C1 ATP2C2 ATP4A ATP4B ATP5F1B ATP6AP1 ATP6AP2 ATP6V0A1 ATP6V0A2 ATP6V0A4 ATP6V0B ATP6V0C ATP6V0D1 ATP6V0D2 ATP6V0E1 ATP6V0E2 ATP6V1A
ATP6V1B1 ATP6V1B2 ATP6V1C1 ATP6V1D ATP6V1F ATP6V1G1 ATP6V1G2 ATP6V1G3 ATP6V1H ATP7A ATP7B AVP AVPR1A B2M BAG3 BAIAP3 BAK1 BAX BCL2 BDH2 BMP2 BMP6 BNIP3 BOK BOLA1
BOLA2 BOLA2B BOLA3 BRSK2 C19orf12 C1QTNF3 C2CD2L CA2 CACNA1A CACNA1D CACNA2D1 CACNB2 CACNB4 CACNG4 CALB1 CALB2 CALCA CALCB CALR CAMK2D CAMP CAPN3 CARTPT CASQ2 CASR
CAV1 CAV2 CAV3 CCDC22 CCDC47 CCDC51 CCL1 CCL11 CCL13 CCL14 CCL15 CCL19 CCL2 CCL23 CCL3 CCL5 CCL7 CCL8 CCR1 CCR2 CD40 CDH23 CDH5 CDK16 CFTR
CGA CHD6 CHERP CHMP2B CHP1 CHP2 CHRNA1 CHRNA7 CIAO3 CISD1 CLCC1 CLCN3 CLCN6 CLDN16 CLN3 CLN5 CLN6 CLNS1A CLTRN CMA1 CNGB1 CNNM4 CNR1 COL1A1 COX11
COX19 CP CPT1A CREG1 CSRP3 CTRC CUL1 CX3CL1 CXCL12 CYB561 CYB561A3 CYBA CYBRD1 CYP7A1 DCTN1 DDIT3 DEDD2 DGAT2 DHRS7C DMD DMPK DMTN DMXL1 DMXL2 DNAJB2
DRD2 DRD3 DRD4 DRD5 DYNLL1 EDN1 EDN2 EDN3 EDNRA EFNA5 EGLN1 EGLN2 ELANE ENDOG ENPP1 EPAS1 EPHA5 ERFE ERN1 ERO1A ERP44 F2 FASLG FATE1 FBXL5
FGGY FIS1 FITM2 FLVCR1 FOXA2 FOXA3 FOXK1 FOXK2 FOXO1 FOXO3 FRRS1 FSHB FSHR FTH1 FTH1P19 FTHL17 FTL FTMT FUNDC2 FXN FXYD1 FXYD3 FXYD4 FXYD5 FXYD6
FXYD7 FZD9 GAS6 GATA4 GCG GCK GCKR GCLC GCLM GCM2 GDF2 GHRHR GHRL GIT1 GLCCI1 GLRX2 GLRX3 GLRX5 GLS GLUL GNAS GNB3 GPER1 GPHRA GPHRB
GPLD1 GPR39 GPRC5B GPRC6A GPX1 GRID2IP GRN GSR GSTP1 HAAO HAMP HCRTR1 HCRTR2 HEPHL1 HERPUD1 HFE HIF1A HIF3A HJV HK1 HK2 HK3 HKDC1 HLA-DRB1 HMOX1
HNF1A HPX HRC HTR2A HTR2B HTR2C HVCN1 IDE IFNB1 IFNG IGF1R IL2RG IL6 IL7R IREB2 IRS2 ISCU ITPR1 JAGN1 KAT5 KCNB1 KCNE3 KCNH1 KCNJ13 KCNJ2
KCNK16 KCNMA1 KCNQ1 KCTD17 KCTD7 KLF7 KRIT1 LACC1 LAMP1 LAMP2 LARGE1 LARGE2 LCN2 LDAH LETM1 LIN28A LRRC8A LRRC8D LRRC8E MAIP1 MAP1A MCL1 MCOLN1 MCU MCUB
MCUR1 MECR MICU1 MICU2 MICU3 MINPP1 MIR103A1 MIR146A MIR15A MIR16-1 MIR210 MIR320A MIR320B1 MIR320B2 MIR320C1 MIR320C2 MIR320D1 MIR320D2 MIR320E MIR337 MIRLET7G MLXIPL MRGPRE MSTN MT1A
MT1B MT1DP MT1E MT1F MT1G MT1H MT1HL1 MT1M MT1X MT2A MT3 MT4 MTM1 MUC17 MYC MYH7B NADK NAGS NCF1 NCOA4 NDFIP1 NELL2 NFE2L1 NFE2L2 NGFR
NKX6-1 NMU NOS1 NOS2 NOS3 NPPA NPPC NPTN NPTX1 NPY NQO1 NR1D1 NR1H4 NUBP1 NUCKS1 NXNL1 OCA2 OGT OPRK1 OR5V1 ORMDL1 ORMDL2 ORMDL3 OSBP OSBPL2
OXCT1 OXSR1 P2RX1 P2RX7 P2RY1 P2RY2 PACS2 PAOX PAX2 PCK1 PCK2 PDE8B PDX1 PDZD8 PFKM PICALM PIH1D1 PIK3R1 PIK3R2 PIM3 PINK1 PKHD1 PLA2G6 PLN PML
PNPLA2 PPARD PPARGC1A PPP3CB PPT1 PRDX1 PRDX2 PRDX3 PRDX4 PRDX5 PRDX6 PRKAA1 PRKAA2 PRKACA PRKN PRNP PSEN1 PTH PTH1R PTPRN PTPRN2 RAB11B RAB11FIP2 RAB11FIP5 RAB20
RAB38 RAB39A RAB7A RAC1 RACK1 RAP1GDS1 RBX1 RFX6 RGN RHAG RHCG RHOT1 RHOT2 RMDN3 RNASEK RNF135 ROGDI RPTOR RTN4 RYR1 RYR2 RYR3 SCARA5 SCNN1A SCNN1B
SCNN1D SCNN1G SCO1 SCO2 SCT SCTR SELENOK SELENOS SELENOT SEPHS1 SERPINF1 SGCZ SHANK3 SIRT1 SKP1 SLAMF8 SLC10A7 SLC11A1 SLC11A2 SLC12A1 SLC12A2 SLC12A4 SLC12A5 SLC12A6 SLC12A7
SLC1A1 SLC1A2 SLC1A4 SLC1A5 SLC22A12 SLC22A17 SLC24A1 SLC24A2 SLC24A3 SLC24A4 SLC24A5 SLC25A23 SLC25A27 SLC26A3 SLC26A6 SLC29A1 SLC2A10 SLC2A2 SLC30A1 SLC30A10 SLC30A2 SLC30A5 SLC30A7 SLC30A8 SLC30A9
SLC34A1 SLC34A2 SLC34A3 SLC35G1 SLC38A3 SLC39A10 SLC39A12 SLC39A13 SLC39A14 SLC39A4 SLC39A5 SLC39A6 SLC39A7 SLC39A8 SLC39A9 SLC40A1 SLC41A1 SLC45A2 SLC46A1 SLC4A1 SLC4A10 SLC4A11 SLC4A2 SLC4A3 SLC4A4
SLC4A5 SLC4A7 SLC4A8 SLC4A9 SLC66A1 SLC66A1LP SLC6A2 SLC7A11 SLC8A1 SLC8A2 SLC8A3 SLC8B1 SLC9A1 SLC9A2 SLC9A3 SLC9A4 SLC9A5 SLC9A6 SLC9A7 SLC9A8 SLC9A9 SLC9B1 SLC9B2 SLC9C1 SLC9C2
SMAD1 SMAD3 SMAD4 SMAD5 SMAD9 SMARCA4 SMARCB1 SMDT1 SNAPIN SOD1 SOD2 SOX4 SPPL2C SRF SRI STC1 STC2 STIM1 STIM2 STK39 STOML2 STX4 STXBP4 SV2B SYBU
SYNPO TAOK1 TBXAS1 TCIRG1 TESC TESMIN TF TFR2 TFRC TGFB1 TGM2 THADA TM9SF4 TMC6 TMC8 TMCO1 TMEM163 TMEM165 TMEM175 TMEM178A TMEM203 TMEM44 TMEM64 TMEM87A TMEM9
TMEM94 TMPRSS3 TMPRSS6 TNNI3 TPCN2 TPP2 TPT1 TRA2B TRDN TREM2 TRIM32 TRIM6 TRPA1 TRPC1 TRPC3 TRPC4 TRPC5 TRPC6 TRPC7 TRPM4 TRPM5 TRPM7 TRPV4 TSC22D4 TSPOAP1
TUNAR TXN TXN2 TXNDC2 TXNRD1 TXNRD2 TXNRD3 TYRO3 UBE2C UBE2K UBE2S UBE3A UCP2 UNC13B USF1 USF2 VAPB VMA12 VMA21 VMA22 VPS54 WDR7 WFS1 WNK1 WNK3
WNK4 WNT5A WNT7B XBP1 XPR1 YWHAE ZBED6 ZBTB20 ZNF236
